Organism: Danio rerio
Source: Alliance of Genome Resources disease annotations
Evidence codes: IEA electronic annotation

Associated genes (1):
- kcnd3 (potassium voltage-gated channel subfamily D member 3): implicated via orthology, IEA based on KCND3 (Hsa)

Disease: Brugada syndrome 9
A Brugada syndrome that has material basis in heterozygous mutation in the KCND3 gene on chromosome 1p13.
Identifier: DOID:0110226
Synonyms: BRGDA9
Parent terms: is a Brugada syndrome; is a autosomal dominant disease
